limb morphogenesis
Homo sapiens, miEAA, miRPathDB GO Biological process mature

microRNAs (21):
hsa-miR-451a, hsa-miR-34c-5p, hsa-miR-4791, hsa-miR-140-5p, hsa-miR-219a-5p, hsa-miR-200c-3p, hsa-miR-203a-3p, hsa-miR-3201, hsa-miR-221-3p, hsa-miR-21-5p, hsa-miR-205-5p, hsa-miR-424-5p, hsa-miR-6826-5p, hsa-miR-22-3p, hsa-miR-214-3p, hsa-miR-145-5p, hsa-miR-497-5p, hsa-miR-1252-3p, hsa-miR-200a-3p, hsa-miR-212-3p, hsa-miR-204-5p
